Set: Aldo/keto reductase
Species: Homo sapiens
Database: Harmonizome dataset InterPro Predicted Protein Domain Annotations
Link: https://www.ebi.ac.uk/interpro/entry/IPR001395
Set type: protein domain
Association: protein-protein domain associations by sequence similarity to domain signatures
Measurement: association by computational motif search

Genes (15):
- AKR1A1 (aldo-keto reductase family 1 member A1)
- AKR1B1 (aldo-keto reductase family 1 member B)
- AKR1B10 (aldo-keto reductase family 1 member B10)
- AKR1B15 (aldo-keto reductase family 1 member B15)
- AKR1C1 (aldo-keto reductase family 1 member C1)
- AKR1C2 (aldo-keto reductase family 1 member C2)
- AKR1C3 (aldo-keto reductase family 1 member C3)
- AKR1C4 (aldo-keto reductase family 1 member C4)
- AKR1D1 (aldo-keto reductase family 1 member D1)
- AKR1E2 (aldo-keto reductase family 1 member E2)
- AKR7A2 (aldo-keto reductase family 7 member A2)
- AKR7A3 (aldo-keto reductase family 7 member A3)
- KCNAB1 (potassium voltage-gated channel subfamily A regulatory beta subunit 1)
- KCNAB2 (potassium voltage-gated channel subfamily A regulatory beta subunit 2)
- KCNAB3 (potassium voltage-gated channel subfamily A regulatory beta subunit 3)
